sperm mitochondrial sheath assembly
Homo sapiens, Gene Ontology annotations

The assembly and organization of the sperm mitochondrial sheath, the tightly packed helical sheath of ATP-producing mitochondria restricted to the midpiece of the sperm flagellum.

Identifier: GO:0120317
Parent terms: is a cellular component assembly; part of sperm flagellum assembly
Aspect: biological process
Evidence codes: IEA electronic annotation; IMP mutant phenotype; ISS sequence or structural similarity

Genes annotated directly (8):
- ARMC12 (armadillo repeat containing 12): involved in, IMP PMID:35534203; ISS; IEA
- CFAP58 (cilia and flagella associated protein 58): involved in, IMP (occurs in sperm) PMID:32791035
- CFAP61 (cilia and flagella associated protein 61): acts upstream of or within, IMP PMID:35387802
- CFAP65 (cilia and flagella associated protein 65): involved in, ISS; IEA
- GK2 (glycerol kinase 2): involved in, ISS; IEA
- KLC3 (kinesin light chain 3): involved in, ISS
- TBC1D21 (TBC1 domain family member 21): involved in, ISS; IEA
- VDAC3 (voltage dependent anion channel 3): involved in, ISS
